Organism: Homo sapiens
Source: Human Reference Atlas ASCT+B tables
Organ: bonemarrow pelvis

Gene markers (13):
- PSAT1 (phosphoserine aminotransferase 1)
- CD3D (CD3 delta subunit of T-cell receptor complex)
- PYCR1 (pyrroline-5-carboxylate reductase 1)
- SOCS1 (suppressor of cytokine signaling 1)
- TRAC (T cell receptor alpha constant)
- ODC1 (ornithine decarboxylase 1)
- TNF (tumor necrosis factor)
- MAL (mal, T cell differentiation protein (MAL blood group))
- STAT1 (signal transducer and activator of transcription 1)
- IL2 (interleukin 2)
- IL4R (interleukin 4 receptor)
- WARS1 (tryptophanyl-tRNA synthetase 1)
- NME1 (NME/NM23 nucleoside diphosphate kinase 1)

Protein markers (5):
- CD45RA+
- CCR7+
- CD4-
- CD3+
- CD8-

Cell type: CD4 T cell effector memory CD45RA, bonemarrow pelvis
Located in: Bone marrow
